1-Acyl-sn-glycerol 3-phosphate
Homo sapiens, Harmonizome dataset MW Enzyme Metabolite Associations

Link: https://www.kegg.jp/entry/C00681
Set type: metabolite
Association: protein-metabolite associations from low-throughput or high-throughput metabolomics studies
Measurement: association by data aggregation

Genes (12):
- AGPAT4 (1-acylglycerol-3-phosphate O-acyltransferase 4)
- AGPAT5 (1-acylglycerol-3-phosphate O-acyltransferase 5)
- LPCAT1 (lysophosphatidylcholine acyltransferase 1)
- MBOAT1 (membrane bound glycerophospholipid O-acyltransferase 1)
- AGPAT3 (1-acylglycerol-3-phosphate O-acyltransferase 3)
- LCLAT1 (lysocardiolipin acyltransferase 1)
- GPAT2 (glycerol-3-phosphate acyltransferase 2, mitochondrial)
- MBOAT2 (membrane bound glycerophospholipid O-acyltransferase 2)
- AGPAT1 (1-acylglycerol-3-phosphate O-acyltransferase 1)
- ABHD5 (abhydrolase domain containing 5, lysophosphatidic acid acyltransferase)
- AGPAT2 (1-acylglycerol-3-phosphate O-acyltransferase 2)
- GPAM (glycerol-3-phosphate acyltransferase, mitochondrial)
